Organism: Drosophila melanogaster
Source: FlyBase gene groups

Conventional mitogen activated protein kinases (MAPK-C) (5):
- rl (rolled)
- p38a (p38a MAP kinase)
- p38b (p38b MAP kinase)
- bsk (basket)
- p38c (p38c MAP kinase)

Atypical mitogen activated protein kinases (MAPK-A) (2):
- Erk7 (Extracellularly regulated kinase 7)
- nmo (nemo)

Gene group: Mitogen activated protein kinases (MAPK)
Identifier: FBgg0000228
Parent terms: subgroup of Cmgc kinases (CMGC)
Child terms with annotated genes: Conventional mitogen activated protein kinases (MAPK-C) (5); Atypical mitogen activated protein kinases (MAPK-A) (2)
